Compound: IPATASERTIB
Species: Homo sapiens
Database: DGIdb

Targets (9):
- AKT3 (AKT serine/threonine kinase 3): inhibitor; ChEMBL, ClearityFoundationClinicalTrial, GuideToPharmacology, MyCancerGenomeClinicalTrial, TdgClinicalTrial
- AKT1 (AKT serine/threonine kinase 1): inhibitor; ChEMBL, ClearityFoundationClinicalTrial, DTC, GuideToPharmacology, MyCancerGenome, MyCancerGenomeClinicalTrial, TTD, TdgClinicalTrial
- STK11 (serine/threonine kinase 11): JAX-CKB
- PIK3CA (phosphatidylinositol-4,5-bisphosphate 3-kinase catalytic subunit alpha): JAX-CKB
- FGFR3 (fibroblast growth factor receptor 3): JAX-CKB
- FLT3 (fms related receptor tyrosine kinase 3): JAX-CKB
- AKT2 (AKT serine/threonine kinase 2): inhibitor; ChEMBL, ClearityFoundationClinicalTrial, GuideToPharmacology, MyCancerGenomeClinicalTrial, TdgClinicalTrial
- PTEN (phosphatase and tensin homolog): CIViC, JAX-CKB
- PRKG1 (protein kinase cGMP-dependent 1): inhibitor; GuideToPharmacology
